Organism: Caenorhabditis elegans
Source: WormEnrichr library Coexpression Predicted GO Biological Process 2018
Set type: genes predicted for the term from their co-expression with genes already linked to it

Genes (131):
acl-9, act-2, air-1, aos-1, bath-41, bath-42, blos-1, blos-4, C04B4.2, C34D4.4, ccnk-1, ccz-1, cdc-25.1, cdk-1, cdk-4, ced-4, cfim-1, chk-1, cic-1, cks-1, cpna-3, cpsf-4, cutc-1, cyb-1, cyb-2.1,
cyb-2.2, cyb-3, daf-18, dhfr-1, dsbn-1, dscc-1, dvc-1, E02H4.6, ensa-1, F52B5.2, fath-1, fem-3, fsn-1, gfl-1, gld-3, gpd-1, hel-1, hxk-1, inx-14, lag-1, let-49, let-70, lin-54, marc-3, mdt-20,
meg-1, meg-2, meg-3, mei-1, mek-1, mel-26, memb-1, mex-5, mex-6, mif-3, mig-32, mig-5, mis-12, mom-2, mrg-1, mxl-1, nfyc-1, npp-18, nyn-2, oma-1, oma-2, pal-1, pap-1, pbs-2, pbs-7,
pcn-1, pen-2, pgm-3, pie-1, pig-1, pigv-1, pir-1, plin-1, plk-1, pold-2, pos-1, pqn-51, prel-1, prx-14, psf-1, puf-6, pzf-1, rad-51, raga-1, ran-1, rbbp-5, rfc-3, rnp-1, rpn-6.1, rpn-7,
rpt-1, rsp-4, rsp-6, sam-4, sao-1, spn-4, sqv-3, sqv-7, srdf-3, ssup-72, sup-17, swd-2.2, sws-1, szy-4, T03F1.12, taf-10, tbp-1, thk-1, tsp-12, ubc-18, ubc-9, unc-59, unc-61, usip-1, usp-46,
Y57G11C.33, zif-1, zipt-11, zipt-2.4, ztf-8, zyg-11

Gene list: UDP-N-acetylglucosamine biosynthetic process (GO:0006048)
